Gene list: GOBP_AMINO_ACID_METABOLIC_PROCESS
Species: Mus musculus
Database: MSigDB 2026.2.Mm, GO biological process
Description: amino acid metabolic process
Exact source: GO:0006520

Members (261):
4930438A08Rik, Aadat, Aars1, Aars2, Aarsd1, Aasdh, Aass, Abat, Acad8, Acadsb, Acat1, Accs, Accsl, Acmsd, Acy1, Adi1, Adss1, Adss2, Afmid, Agmat, Agxt, Agxt2, Ahcy, Ahcyl1, Ahcyl2,
Aldh18a1, Aldh1a1, Aldh4a1, Aldh5a1, Aldh6a1, Aldh7a1, Amdhd1, Amt, Apip, Arg1, Arg2, Asl, Asns, Aspa, Aspg, Asrgl1, Ass1, Atcay, Atp2b4, Auh, Azin2, Baat, Bcat1, Bcat2, Bckdha,
Bckdhb, Bckdk, Bhmt, Bhmt2, Blmh, Bloc1s6, Bphl, Cad, Carnmt1, Carns1, Cars1, Cars2, Cbs, Cdo1, Cln3, Cps1, Crtap, Crym, Csad, Cth, Dalrd3, Dao, Dars1, Dars2, Dbt,
Ddah1, Ddc, Ddo, Dglucy, Dhtkd1, Dio1, Dld, Dlst, Dpep1, Dpyd, Dpys, Ears2, Echs1, Egln2, Enoph1, Eprs1, Ero1a, Ero1b, Etfa, Etfb, Fabp1, Fah, Fars2, Farsa, Farsb,
Fh1, Folh1, Fpgs, Ftcd, Gabrb3, Gad1, Gad2, Gars1, Gatb, Gatc, Gcat, Gcdh, Gclc, Gclm, Gcsh, Gfpt2, Ggt1, Ggt5, Gldc, Gls, Gls2, Glud1, Glul, Glyat, Gm4952,
Gnmt, Got1, Got1l1, Got2, Gpt, Gpt2, Gstz1, Haao, Hal, Hao1, Hars1, Hars2, Hdc, Hgd, Hibadh, Hibch, Hmgcl, Hmgcll1, Hnf4a, Hoga1, Hpd, Hpdl, Hsd17b10, Iars1, Iars2,
Ido1, Ido2, Il4i1, Ivd, Kars1, Kmo, Kyat3, Kynu, Lao1, Lars1, Lars2, Lrrc47, Mars1, Mars2, Mat1a, Mccc1, Mccc2, Mcrip2, Mecp2, Mmut, Mpst, Mri1, Mtap, Mthfd1, Mthfr,
Mtr, Mtrr, Mttp, Nadsyn1, Nags, Nars1, Nars2, Nat8l, Ndp, Nit2, Nmnat2, Nos1, Nos2, Nos3, Nox4, Noxred1, Nr1h4, Oat, Oaz1, Otc, P4ha1, P4ha2, P4hb, Padi3, Pah,
Pars2, Pcbd1, Pcbd2, Pcx, Pfas, Phgdh, Pipox, Pm20d1, Ppat, Ppm1k, Prdx4, Prodh, Prodh2, Psat1, Psph, Pycr1, Pycr2, Pycr3, Qars1, Qprt, Qrsl1, Rars1, Rars2, Rimkla, Rimklb,
Sardh, Sars1, Sars2, Scly, Sds, Sdsl, Sephs1, Sephs2, Shmt1, Shmt2, Sirt4, Slc16a2, Slc25a2, Slc25a44, Slc38a8, Slc39a8, Srr, Tars1, Tars2, Tars3, Tat, Tdh, Tdo2, Th, Tha1,
Tph1, Tph2, Ucp2, Upb1, Uroc1, Vars1, Vars2, Wars1, Wars2, Yars1, Yars2
